# PAX7 (paired box 7)

Organism: Homo sapiens
Source: ChIP-Atlas target genes
Method: ChIP-seq peaks within 1 kb of the transcription start site, averaged over public experiments; at most 1,000 genes are listed

Genes ranked by mean peak score (339):
UBC, SLC5A10, MTRNR2L2, FOXJ3, ELOVL2, MTRNR2L8, SSC5D, ZNF106, RPS6KB2, DPP9, RGPD2, RGPD1, PTTG1IP, UTP3, RGPD8, RGPD5, WDR74, SNCAIP, WDHD1, SOCS4, PPIP5K2, GIN1, COX16, RIMS1, MUSTN1,
KCNN3, ACSL1, MRPS15, SLC2A5, SF3B5, SCML4, TRMT1, WASF2, INTS10, GMEB2, ZNF383, BPIFB2, SETD1A, CPNE6, UBE2I, MARCHF4, DYNLRB1, SMARCD2, CCDC59, RPL5, ATP23, PPFIBP2, L3HYPDH, JKAMP, NMI,
KDSR, TTI2, CFAP20, SSUH2, SNX16, TM9SF4, PTPA, CRAT, U2SURP, IQCF1, AP2B1, NR1H2, KCTD9, CDCA2, ITM2C, PFAS, CDYL, SYNE3, ADAR, RGPD6, CUL2, SHLD2, MGAT5B, GLUD1, SORT1,
RBSN, FHIP1B, SYTL3, TUBA1B, GRWD1, GBA1, MRPS18C, HELQ, ADAMTS5, NDST4, CCNG2, HSPB3, ZNF600, PPP2R1A, LOC644090, DNAH9, PHYHIPL, PAM16, TMED3, RBBP5, PRKCE, WBP11, NUP93, C12orf60, ABAT,
PDCL, ANKRD13A, SMARCAL1, RETREG3, PTGER2, GRAP2, CNIH4, ADAM10, P2RX6, MTF2, DDX41, ENSA, CYB5R4, RASA2, PSMB6, SMIM30, EIF2B5, LIMA1, FCRLA, DCTN6, CLASP2, RBM47, RABGEF1, SZT2, MED8,
H4C3, UBA3, SUPT7L, SLC4A1AP, NLGN1, MGST1, KLHL15, CCPG1, PIERCE2, SH3BGR, RNF34, MOCS2, AKAP1, RAPGEF2, ZNF790, WBP1L, TMBIM6, PNLDC1, GRSF1, FUT3, FAM193B, ACVR1, MYBL1, DHDDS, CWF19L1,
CES4A, WBP2, ULK4, NPIPB13, CPA5, VCP, TRIM9, SEC16B, MOV10L1, ASMTL, WDPCP, MDH1, PALM2AKAP2, CCNL1, UBE2L5, TMEM248, F11, DSTYK, ATP5MG, VAT1L, RPS7, GTF2H4, GDF5, CLC, CALCOCO1,
MAST4, TMCO1, PPIL1, KAZN, FAM76A, ZNF331, TMEM44, SPTBN1, SNAI2, PUS3, NPIPB11, MRPS23, DDX25, DDX18, ST3GAL5, NPEPL1, MRPL44, RIPPLY2, HSBP1L1, FTCD-AS1, ADAMTS10, RANBP2, CTIF, ARID5B, STRA6,
SLC37A4, POLDIP3, MTMR1, EVI5, PTPDC1, PRMT9, GSPT1, ADGRL2, ST6GAL2, RASL12, KBTBD13, DLGAP1, BBX, ATAD2B, PPP1R14C, NHP2, MSH2, FGF19, CCDC158, C2CD5, ADAD2, UBB, PBK, TTC29, SPPL2B,
NDUFS7, LSM7, SLX1B, SLX1A, SH2B3, EIF3F, BOLA2B, BOLA2, SEL1L, GFUS, ATAD5, USP8, MPV17L2, KMT2A, UCHL1, TBC1D14, LGR6, CDK12, TJP1, SIRT4, JMJD1C, CDK5RAP1, MPL, HRH1, GALM,
ZNF571, ZNF540, TUT1, NNMT, KCTD18, DENND4A, DDX5, SPATA13, SECISBP2L, PCP4, CLEC12B, RPP14, HTD2, ZSCAN32, ZNF174, TAOK3, ZNF613, ZNF225, RTTN, PHF5A, DCTN1, ACO2, FBXW7, RAI14, FAM110B,
SMG7, HPS5, GTF2H1, THAP12, MTCH2, AP1S2, FASTK, CD63, ZEB2, LRP6, CSNK1E, TWSG1, TSPAN33, TNK2, PPFIBP1, ELAVL2, AQP3, SH3GLB1, MYLK4, DERA, ZNF687, UBA1, SOSTDC1, RRAS2, PFDN4,
KDM5C, UFL1, ICAM1, BMF, BAIAP2, RPL27, GABARAPL1, RSPH4A, CRYL1, ZNF781, SC5D, KLHL14, H4C8, GALNTL5, RTF2, SFXN5, SERPINB6, DDX39B, CALM2, PNLIP, FOXP1, TMEM205, PAXBP1, CCDC159, MGST2,
EEF1A1, BOLA2-SMG1P6, ZNF408, HS3ST5, ARHGAP1, EIF2B3, ZNF385B, TECR, STOML2, DNAJB1, MYF5, MYOD1, FOXD3, CDH7
